peptide receptor activity
Macaca mulatta, Gene Ontology annotations

Combining with an extracellular or intracellular peptide to initiate a change in cell activity.

Identifier: GO:0001653
Parent terms: is a signaling receptor activity
Child terms with annotated genes: G protein-coupled peptide receptor activity (111); natriuretic peptide receptor activity (3); opioid growth factor receptor activity (2)
Aspect: molecular function
Evidence codes: IBA biological aspect of ancestor

Genes annotated directly: enables, IBA (4):
- GUCY2F (guanylate cyclase 2F, retinal)
- GUCY2D (guanylate cyclase 2D, retinal)
- NPR1 (natriuretic peptide receptor 1)
- GUCY2C (guanylate cyclase 2C)

Further genes annotated to more specific terms (115):
NLRP6, GPR139, CRHR2, UTS2R, F7GAL1, OPRK1, BDKRB2, NPR2, LHCGR, GPR83, NPY4R, F2RL3, SSTR2, LGR6, MC3R, FPR1, PROKR2, FPR3, MC1R, TSHR, NMBR, NPY5R, TACR3, NMUR2, PROKR1,
NPFFR2, OGFRL1, PTH2R, MC5R, TACR1, OGFR, GLP2R, CALCRL, CCKAR, NPFFR1, OXTR, S1PR2, AVPR1A, AGTR1, SSTR3, LTB4R, GPR37, APLNR, AVPR2, AGTRAP, OPRD1, GPR37L1, TACR2, KISS1R, SCTR,
NTSR1, MCHR2, GLP1R, INPP5K, FSHR, OPRL1, A0A1D5RJZ6, GRPR, GALR2, SSTR1, CRHR1, MLNR, CALCR, CCKBR, F2RL1, RAMP3, A0A5F8AGU4, RXFP3, HCRTR1, GIPR, NPY1R, BDKRB1, SSTR4, ADCYAP1R1, NMUR1,
LOC114675571, MAS1, NPSR1, VIPR1, CYSLTR2, PTH1R, A0A1I7Q488, F2RL2, NPR3, MC4R, RXFP2, AVPR1B, GALR3, RXFP1, QRFPR, PRLHR, GPR171, GCGR, GALR1, RXFP4, NPY2R, OPRM1, RAMP1, LTB4R2, EDNRB,
FPR2, GPR143, GHRHR, SSTR5, CYSLTR1, AGTR2, EDNRA, F2R, RAMP2, NTSR2, NPBWR1, HCRTR2, BRS3, VIPR2, GPR84
